# pronephric duct morphogenesis (GO:0039023)

Organism: Homo sapiens
Source: miEAA, GO Annotations indirect mature

microRNAs (23):
hsa-miR-1283, hsa-miR-148b-3p, hsa-miR-150-5p, hsa-miR-18a-5p, hsa-miR-18b-5p, hsa-miR-218-5p, hsa-miR-3159, hsa-miR-331-5p, hsa-miR-3618, hsa-miR-4438, hsa-miR-4517, hsa-miR-455-5p, hsa-miR-4678, hsa-miR-4720-3p, hsa-miR-4735-3p, hsa-miR-4761-5p, hsa-miR-4804-3p, hsa-miR-619-5p, hsa-miR-636, hsa-miR-6504-3p, hsa-miR-6778-3p, hsa-miR-6814-5p, hsa-miR-7151-3p
